Organism: Saccharomyces cerevisiae S288C
Source: Gene Ontology annotations
Aspect: biological process
Evidence codes: IBA biological aspect of ancestor; IDA direct assay; IEA electronic annotation; IGI genetic interaction; IMP mutant phenotype; NAS non-traceable author statement

Genes annotated directly (14):
- ASC1 (40S ribosomal protein RACK1 ASC1): involved in, IMP PMID:28223409
- CDC48 (AAA family ATPase CDC48): involved in, NAS PMID:23178123; IMP PMID:23358411; IMP PMID:23479637; IDA PMID:27129255
- CUE3 (Cue3p): involved in, IMP PMID:28757607; NAS PMID:28757607
- HEL2 (E3 ubiquitin-protein ligase HEL2): involved in, IMP PMID:28223409; IMP PMID:28757607
- MAG2 (RING-type E3 ubiquitin transferase MAG2): involved in, IBA
- NPL4 (nuclear protein localization protein 4): involved in, NAS PMID:23178123; IMP PMID:23358411
- RKR1 (ubiquitin-protein ligase RKR1): involved in, NAS PMID:23178123; IMP PMID:23358411; IMP PMID:23479637; IDA PMID:26934223; 4 more
- RQC1 (Rqc1p): involved in, NAS PMID:23178123; IGI with SKI2 PMID:23479637; IMP PMID:23479637; IDA PMID:27129255; 1 more
- RQC2 (Rqc2p): involved in, NAS PMID:23178123; IGI with SKI2 PMID:23479637; IMP PMID:23479637; IDA PMID:26934223; 3 more
- RQT4 (Rqt4p): involved in, IMP PMID:28757607; NAS PMID:28757607; IBA
- SLH1 (RNA helicase): involved in, IMP PMID:28223409; IMP PMID:28757607; NAS PMID:28757607; IMP PMID:32203490
- UBC4 (E2 ubiquitin-conjugating protein UBC4): involved in, IMP PMID:28757607
- UBR1 (E3 ubiquitin-protein ligase UBR1): involved in, IMP PMID:23358411
- UFD1 (polyubiquitin-binding protein UFD1): involved in, NAS PMID:23178123; IMP PMID:23358411

Complexes and other annotated entities (2):
- Ribosome quality control complex: involved in, NAS PMID:23178123
- RQT ribosome-associated quality control trigger complex: involved in, NAS PMID:28757607

Further genes annotated to more specific terms (1):
HYP2

GO term: ribosome-associated ubiquitin-dependent protein catabolic process
The chemical reactions and pathways resulting in the breakdown of a protein or peptide encoded by an aberrant message and associated with a stalled ribosome. Degradation is initiated by the covalent attachment of a ubiquitin group, or multiple ubiquitin groups, to the ribosome-associated protein.
Identifier: GO:1990116
Synonyms: ribosome-associated ubiquitin-dependent protein breakdown; ribosome-associated ubiquitin-dependent protein catabolism; ribosome-associated ubiquitin-dependent protein degradation
Parent terms: is a proteasome-mediated ubiquitin-dependent protein catabolic process
Child terms with annotated genes: CAT tailing (2)
